Organism: Mus musculus
Source: Enrichr library MGI Mammalian Phenotype 2017
Set type: genes associated with a phenotype

Genes (31):
- Asic1 (acid-sensing ion channel 1)
- Bcan (brevican)
- Calb2 (calbindin 2)
- Camk2a (calcium/calmodulin-dependent protein kinase II alpha)
- Camk2b (calcium/calmodulin-dependent protein kinase II, beta)
- Camkk2 (calcium/calmodulin-dependent protein kinase kinase 2, beta)
- Chrna2 (cholinergic receptor nicotinic alpha 2 subunit)
- Cpeb1 (cytoplasmic polyadenylation element binding protein 1)
- Crmp1 (collapsin response mediator protein 1)
- Ctnnd2 (catenin delta 2)
- Cybb (cytochrome b-245, beta polypeptide)
- Disc1 (disrupted in schizophrenia 1)
- Dlg3 (discs large MAGUK scaffold protein 3)
- Dpp6 (dipeptidylpeptidase 6)
- Eif2ak4 (eukaryotic translation initiation factor 2 alpha kinase 4)
- Eif4ebp2 (eukaryotic translation initiation factor 4E binding protein 2)
- Gabra5 (gamma-aminobutyric acid type A receptor subunit alpha 5)
- Gnai1 (G protein subunit alpha i1)
- Gria1 (glutamate receptor, ionotropic, AMPA1 (alpha 1))
- Gria3 (glutamate receptor, ionotropic, AMPA3 (alpha 3))
- Grik2 (glutamate receptor, ionotropic, kainate 2 (beta 2))
- Kcnh3 (potassium voltage-gated channel, subfamily H (eag-related), member 3)
- Limk1 (LIM domain kinase 1)
- Mbd1 (methyl-CpG binding domain protein 1)
- Ncan (neurocan)
- Nos1 (nitric oxide synthase 1, neuronal)
- Nova2 (NOVA alternative splicing regulator 2)
- Nrgn (neurogranin)
- Ntrk2 (neurotrophic tyrosine kinase, receptor, type 2)
- Ube3a (ubiquitin protein ligase E3A)
- Vldlr (very low density lipoprotein receptor)

Gene list: MP:0002207 abnormal long term potentiation
